adenylate cyclase regulator activity
Homo sapiens, Harmonizome dataset GO Molecular Function Annotations 2025

Modulates the activity of the enzyme that catalyzes the reaction: ATP = 3',5'-cyclic AMP + diphosphate. (Gene Ontology, GO_0010854)

Link: http://amigo.geneontology.org/amigo/term/GO:0010854
Set type: molecular function
Association: gene-molecular function associations from curated gene annotations
Measurement: association by literature curation

Genes (9):
- GNAI1 (G protein subunit alpha i1)
- GRM7 (glutamate metabotropic receptor 7)
- ADGRV1 (adhesion G protein-coupled receptor V1)
- GNAL (G protein subunit alpha L)
- GNAO1 (G protein subunit alpha o1)
- GNAS (GNAS complex locus)
- CALM2 (calmodulin 2)
- CALM3 (calmodulin 3)
- CALM1 (calmodulin 1)
